Organism: Homo sapiens
Source: Enrichr library InterPro Domains 2019
Set type: genes whose proteins contain a domain or belong to a family
Resource: https://www.ebi.ac.uk/interpro/

Genes (9):
- CDC5L (cell division cycle 5 like)
- DMTF1 (cyclin D binding myb like transcription factor 1)
- MYB (MYB proto-oncogene, transcription factor)
- MYBL1 (MYB proto-oncogene like 1)
- MYBL2 (MYB proto-oncogene like 2)
- SNAPC4 (small nuclear RNA activating complex polypeptide 4)
- TERF1 (telomeric repeat binding factor 1)
- TERF2 (telomeric repeat binding factor 2)
- ZZZ3 (zinc finger ZZ-type containing 3)

Gene list: Myb domain
